Organism: Homo sapiens
Source: Harmonizome dataset Pathway Commons Protein-Protein Interactions
Set type: interacting protein
Association: protein-protein associations from low-throughput or high-throughput protein-protein interaction data
Measurement: association by data aggregation

Genes (74):
ZNF335, NFIC, PKNOX1, ZHX3, NFATC2, HDAC1, HMGB1, SP3, ZNF462, USF2, NAV3, DDX39B, CABIN1, BRD7, INO80E, THYN1, NR2F2, CTCF, MIDEAS, TTF2, YEATS2, BTAF1, CLOCK, PCNA, TFCP2,
TERF2, ARID2, PRDM16, SMARCE1, EHMT1, PPP6R3, HPF1, NR2F6, TERF2IP, UHRF2, TFCP2L1, S100A8, TFAP4, VRK1, SIN3B, CKAP5, ZBTB7B, UBP1, PARP2, NR2F1, SAP130, ESRRA, MDM2, HDAC2, APEX1,
GTF2I, HMGB3, CTBP1, SP1, TOPBP1, ZBTB7A, RAN, SMARCC2, DNTTIP1, BRCA1, MBD2, ZZZ3, NGEF, POLE2, SMARCB1, RAD50, NFIA, MDC1, WIZ, CHRAC1, HMGB2, EHMT2, ARID1A, MTA3

Gene set: SOGA3
SOGA family member 3.  (NCBI Entrez Gene Database, 387104)
Link: http://www.ncbi.nlm.nih.gov/gene/387104
